HSF2 (heat shock transcription factor 2)
Homo sapiens, ChEA3 tissue library, lymphatic

Content: genes co-expressed with the factor in samples of this tissue

Co-expressed genes (300):
RNF138, PTGES3P1, OXCT1, FGFR1OP2, RLIG1, KCTD6, DOK6, GNRH1, PRMT9, OTULINL, CDKAL1, PPP6C, RMI1, TDG, KANSL2, VWDE, DUS4L, BRD8, GEMIN2, EIF4A1P5, ELAVL2, MED7, SYNJ1, SAXO6, MTMR6,
FZD3, EXOSC8, TTC32, EEF1AKMT2, MCOLN3, NUP62CL, RMC1, HSP90AA6P, COG6, CCNE2, H4C12, CCDC178, CYP51A1P2, CDIN1, ACTBP11, EFCAB7, RAD1, RP11-20I23.1, LRP8, ASTE1, ATF4P3, DBF4P1, MC2R, CH17-12M21.1, ZNF420,
ELP1, ENOX2, LAMTOR3, WTAP, SCML2, MSH4, CHRNA10, ELAVL3, AMZ2, CEP57, AC009487.6, FANCB, YWHAZP2, SNRNP40, ZBTB5, ACRV1, POC5, RP11-561B11.2, FDPSP2, CABP7, AC021106.1, AQP4, GLP1R, KCNMB3P1, RAD54B,
MTCO1P22, ASNSD1, HNRNPCP6, PCDH8, ELAVL4, RFESD, BRIX1, AHCYP4, SMIM18, RP11-488L18.1, MTATP6P26, SNW1, RP11-762H8.2, TMEM25, RRM2P3, RP11-475E11.9, YWHAZP4, LRTM2, FAM90A17, KLHL10, REPS1, ERCC6, WDR88, TAF5, SERINC4,
RP11-79L9.2, PSAPL1, SAYSD1, ADAM11, CHCHD2P6, ADGRA1, AC016734.2, RPS3AP34, TCP10L3, ATP1B1P1, TRIM60P19, CYP2D8P, CD164L2, C12orf56, SLITRK1, DPY19L2P1, ASIC4, SLC13A1, CLEC18C, SHISAL2B, BRICD5, RP11-886H22.1, DUX4L32, GAPDHP24, TPI1P1,
TMEM253, RP11-20I20.1, PBOV1, INSM1, RP11-234A1.1, CCP110, AL021546.6, SLC31A1P1, SHC1P1, RP11-211A18.2, SNRPD2P1, RP11-568G20.2, RP11-25J3.2, SINHCAFP2, BRAFP1, RP11-249L21.4, BCRP7, RP6-159A1.2, RP11-240E2.2, RP11-101E3.5, OSBPL9P2, RP11-697H10.1, MICU2, WDSUB1, KCNJ18,
MTND3P22, EEF1A1P1, PANX3, MTCO3P43, SEZ6L, CEACAMP10, RP11-552O4.2, RP5-837M10.1, PTTG3P, HMGB1P46, POU1F1, TUBAP2, RPL18AP15, EIF4BP2, XPOTP1, NACA2, VTI1BP4, RP11-713C19.2, ZIM2, AP000361.2, RP11-529F4.1, CHEK2P2, RPS3AP39, ACTL6B, ATOH1,
SYT8, UFM1, ADAM24P, RP4-792G4.3, IRX2, UBE2V1P11, C18orf63, MTND1P35, AC136352.2, RP11-321E2.9, NEUROD4, APOBEC2, ZMAT4, CRIPTOP2, DYNLL1P1, SALL3, ADGRF3, RP11-321E2.8, RP11-272P10.3, AC009948.7, SOX1, AL356806.3, YPEL5P3, AKIRIN1P1, REXO1L6P,
GRXCR1, VN1R69P, CUL4AP1, CICP9, UNCX, CEACAMP11, C2orf69P3, RP11-666O2.4, CDK5R2, FAM166AP2, CTC-575C13.4, RP11-447H19.2, AC092568.1, OR7C1, RP3-481A17.1, RP11-321E2.7, CCER2, DACH1, LUZP4, SOD2P1, RP11-551G24.3, GTF2IRD1P1, FGF17, AL357140.1, SAGE2P,
MTCYBP32, SGO1P1, RP11-311D14.1, OR4C13, ZNF479, KCTD9P3, PAICSP4, OR4D9, ZNF859P, AC104131.1, KCNQ2, RP1-136J15.5, CLK2P1, USH2A, SPMAP2, POU4F2, RAC1P4, HMGB1P11, MTND5P8, AK4P6, CELF3, TFAP2B, AC145141.1, CBLL2, HNRNPH1P3,
RP1-203P18.1, AC004022.8, THAP12P1, ANKRA2, PCDHB18P, KCNQ3, MAMSTR, RBFOX1, RP1-4G17.5, RP11-560B16.5, AQP10, NEDD1, RP1-179P9.3, ZDBF2, RAX, CTC-441N14.4, ISL1, BARHL1, YWHAEP5, MTCO1P21, BORA, DNAJB3P, KCND2, PCNPP5, PSG6,
RP11-65E22.2, ZNF676, ADAM23, TRAPPC6B, SEMA3E, RP13-492C18.2, SKA2P1, ATP8A2, KRT18P20, LDHAL6FP, EZH2P1, RP11-301G23.1, MOAP1, RP13-638C3.6, RFC3, RP1-99E18.2, ZNF536, COL22A1, RP11-656G20.1, NEXMIF, HSPB9, RP11-404F10.6, SPHAR, GOPC, RP11-369K16.1
